Organism: Xenopus laevis
Source: Gene Ontology annotations
Aspect: molecular function
Evidence codes: IEA electronic annotation

Genes annotated directly (2):
- dbt.L: enables, IEA
- dbt.S: enables, IEA

GO term: dihydrolipoamide branched chain acyltransferase activity
Catalysis of the reaction: N(6)-[(R)-dihydrolipoyl]-L-lysyl-[protein] + 2-methylpropanoyl-CoA = N(6)-[(R)-S(8)-2-methylpropanoyldihydrolipoyl]-L-lysyl-[protein] + CoA. In addition to transferring the 2-methylpropanoyl group when acting on the oxoacid corresponding with valine, this activity also transfers the 3-methylbutanoyl and S-2-methylbutanoyl groups when acting on the oxo acids corresponding with leucine and isoleucine.
Identifier: GO:0043754
Synonyms: dihydrolipoamide branched chain transacylase activity; enzyme-dihydrolipoyllysine:2-methylpropanoyl-CoA S-(2-methylpropanoyl)transferase activity
Parent terms: is a acyltransferase activity, transferring groups other than amino-acyl groups
